programmed cell death involved in cell development
Sus scrofa, Gene Ontology annotations

The activation of endogenous cellular processes that result in the death of a cell as part of its development.

Identifier: GO:0010623
Parent terms: is a programmed cell death; is a cellular developmental process; part of cell development
Aspect: biological process
Evidence codes: IBA biological aspect of ancestor

Genes annotated directly (1):
- DNASE1L3 (deoxyribonuclease 1L3): involved in, IBA
